# activation of MAPKK activity (GO:0000186)

Organism: Caenorhabditis elegans
Source: WormEnrichr library GO Biological Process AutoRIF
Set type: genes linked to the term through PubMed papers that mention both

Genes (42):
- atf-2 (Transcription factor atf-2)
- atf-6 (Transcription factor atf-6 homolog)
- atf-7 (Transcription factor atf-7)
- bli-3 (Dual oxidase 1)
- ceh-18 (Homeobox protein ceh-18;POU domain protein)
- daf-16 (Forkhead box protein O)
- daf-18 (Phosphatidylinositol 3,4,5-trisphosphate 3-phosphatase and dual-specificity protein phosphatase daf-18)
- daf-2 (Insulin-like receptor subunit beta;Protein kinase domain-containing protein;receptor protein-tyrosine kinase)
- duox-2 (NAD(P)H oxidase (H2O2-forming))
- eor-1 (C2H2-type domain-containing protein;Zinc finger protein)
- eor-2 (EOR-2)
- F46C5.9 (WD_REPEATS_REGION domain-containing protein)
- gcn-2 (Eukaryotic translation initiation factor 2-alpha kinase gcn-2)
- hif-1 (Hypoxia-inducible factor 1;PAS domain-containing protein)
- inx-14 (Innexin-14)
- inx-22 (Innexin)
- kgb-1 (GLH-binding kinase 1)
- ksr-1 (Kinase suppressor of Ras A)
- lin-1 (ETS domain-containing protein)
- lin-25 (Protein lin-25)
- lin-31 (Protein lin-31)
- lin-35 (Retinoblastoma-like protein homolog lin-35)
- lin-39 (Homeobox protein lin-39)
- lin-45 (Raf homolog serine/threonine-protein kinase)
- mpk-1 (Mitogen-activated protein kinase mpk-1)
- ndk-1 (Nucleoside diphosphate kinase)
- nsy-1 (Mitogen-activated protein kinase kinase kinase nsy-1;mitogen-activated protein kinase kinase kinase)
- pal-1 (Homeobox protein pal-1)
- pek-1 (Eukaryotic translation initiation factor 2-alpha kinase pek-1)
- pkc-1 (Protein kinase C;Protein kinase C-like 1B)
- pmk-1 (Mitogen-activated protein kinase pmk-1)
- sek-1 (Dual specificity mitogen-activated protein kinase kinase sek-1)
- sem-4 (Spalt-like protein sem-4)
- skn-1 (BZIP domain-containing protein;Protein skinhead-1)
- sqrd-1 (FAD/NAD(P)-binding domain-containing protein;Pyr_redox_2 domain-containing protein;Sulfide:quinone oxidoreductase, mitochondrial)
- stam-1 (Signal transducing adapter molecule 1)
- tbx-35 (T-box transcription factor tbx-35)
- tbx-43 (T-box domain-containing protein)
- tir-1 (ADP-ribosyl cyclase/cyclic ADP-ribose hydrolase;NAD(+) hydrolase tir-1;Sterile alpha and TIR motif-containing protein 1)
- unc-33 (Amidohydrolase-related domain-containing protein;Protein unc-33)
- vab-1 (Ephrin receptor 1)
- xbp-1 (X-box-binding protein 1)
